PGD2
Homo sapiens, Probes & Drugs

Targets (8):
- HPGDS (hematopoietic prostaglandin D synthase): biochemical pActivity 8.77
- PTGDR (prostaglandin D2 receptor): biochemical pActivity 7.72
- PTGER1 (prostaglandin E receptor 1): biochemical pActivity 5.24
- PTGER2 (prostaglandin E receptor 2): biochemical pActivity 5.53
- PTGER3 (prostaglandin E receptor 3): biochemical pActivity 6.38
- PTGER4 (prostaglandin E receptor 4): biochemical pActivity 5.83
- PTGFR (prostaglandin F receptor): biochemical pActivity 8.17
- SLCO2A1 (solute carrier organic anion transporter family member 2A1): biochemical pActivity 5.18
